Organism: Rattus norvegicus
Source: Gene Ontology annotations
Aspect: biological process
Evidence codes: ISO sequence orthology; ISS sequence or structural similarity

Genes annotated directly (4):
- Aqp1 (aquaporin 1): acts upstream of or within, ISO
- Arx (aristaless related homeobox): acts upstream of or within, ISO
- Asah2 (N-acylsphingosine amidohydrolase 2): involved in, ISS; ISO
- Enpp7 (ectonucleotide pyrophosphatase/phosphodiesterase 7): involved in, ISS; ISO

Further genes annotated to more specific terms (9):
- Cd36 (CD36 molecule)
- Cd36l1 (CD36 molecule like 1)
- Cel (carboxyl ester lipase)
- Ldlr (low density lipoprotein receptor)
- Lima1 (LIM domain and actin binding 1)
- LOC134486712 (platelet glycoprotein 4-like)
- Npc1 (NPC intracellular cholesterol transporter 1)
- Npc1l1 (NPC1 like intracellular cholesterol transporter 1)
- Pnlip (pancreatic lipase)

GO term: lipid digestion
The whole of the physical, chemical, and biochemical processes carried out by living organisms to break down ingested lipids into components that may be easily absorbed and directed into metabolism.
Identifier: GO:0044241
Parent terms: is a digestion
Child terms with annotated genes: intestinal cholesterol absorption (9)
